negative regulation of Wnt signaling pathway (GO:0030178)
Drosophila melanogaster, FlyEnrichr library GO Biological Process 2018

Set type: genes annotated to a Gene Ontology biological process

Genes (39):
- Notum (notum)
- Cul1 (Cullin 1)
- nkd (naked cuticle)
- SkpA (SKP1-related A)
- tum (tumbleweed)
- sgg (shaggy)
- Bili (Band4.1 inhibitor LRP interactor)
- pbl (pebble)
- phyl (phyllopod)
- peg (pegasus)
- Axn (Axin)
- Cow (Carrier of Wingless)
- nmo (nemo)
- Cby (Chibby)
- Apc2 (Adenomatous polyposis coli 2)
- crol (crooked legs)
- slmb (supernumerary limbs)
- Apc (APC-like)
- TER94 (Transitional endoplasmic reticulum 94)
- wts (warts)
- Sulf1 (Sulfated)
- Sin3A (Sin3A)
- RanBP3 (Ran binding protein 3)
- lic (licorne)
- gig (gigas)
- otk (off-track)
- Rho1 (Rho1)
- CtBP (C-terminal Binding Protein)
- Roc1a (Regulator of cullins 1a)
- Mmp2 (Matrix metalloproteinase 2)
- pav (pavarotti)
- Coop (Corepressor of Pangolin)
- SoxN (SoxNeuro)
- nej (nejire)
- aop (anterior open)
- hpo (hippo)
- CkIalpha (Casein kinase Ialpha)
- rept (reptin)
- gro (groucho)
